Organism: Caenorhabditis elegans
Source: Gene Ontology annotations
Aspect: molecular function
Evidence codes: IBA biological aspect of ancestor; IPI physical interaction

Genes annotated directly (1):
- lab-1 (Long arms of the bivalent protein 1): enables, IPI with gsp-1 PMID:22927794; IPI with gsp-2 PMID:22927794

Genes annotated directly: enables, IBA (6):
C07H6.2, CC8.2, H18N23.2, K10H10.7, T01D1.3, ZK945.8

GO term: protein phosphatase 1 binding
Binding to a protein phosphatase 1.
Identifier: GO:0008157
Parent terms: is a protein phosphatase binding
